Transcription factor: XBP1 (X-box binding protein 1)
Species: Homo sapiens
Database: TransmiR v3, ChIP-seq

Level 1: binding at a predicted promoter (79):
hsa-let-7c, hsa-mir-10392, hsa-mir-10394, hsa-mir-10396a, hsa-mir-1184-1, hsa-mir-12136, hsa-mir-1244-1, hsa-mir-125b-2, hsa-mir-1293, hsa-mir-1302-10, hsa-mir-1303, hsa-mir-1908, hsa-mir-191, hsa-mir-203b, hsa-mir-22, hsa-mir-29b-2, hsa-mir-29c, hsa-mir-30b, hsa-mir-30d, hsa-mir-3143, hsa-mir-3165, hsa-mir-3178, hsa-mir-3184, hsa-mir-330, hsa-mir-339,
hsa-mir-33b, hsa-mir-3621, hsa-mir-3648-2, hsa-mir-3688-2, hsa-mir-425, hsa-mir-4259, hsa-mir-4477a, hsa-mir-4520-2, hsa-mir-4666a, hsa-mir-4669, hsa-mir-4672, hsa-mir-4692, hsa-mir-4706, hsa-mir-4715, hsa-mir-4716, hsa-mir-4737, hsa-mir-4746, hsa-mir-4751, hsa-mir-4754, hsa-mir-4761, hsa-mir-4775, hsa-mir-4793, hsa-mir-4999, hsa-mir-5004, hsa-mir-5088,
hsa-mir-5188, hsa-mir-548e, hsa-mir-548s, hsa-mir-554, hsa-mir-5694, hsa-mir-6073, hsa-mir-612, hsa-mir-6124, hsa-mir-6129, hsa-mir-6132, hsa-mir-626, hsa-mir-640, hsa-mir-644a, hsa-mir-661, hsa-mir-663a, hsa-mir-6737, hsa-mir-6772, hsa-mir-6777, hsa-mir-6859-4, hsa-mir-6883, hsa-mir-7-3, hsa-mir-8075, hsa-mir-8078, hsa-mir-8089, hsa-mir-9-3,
hsa-mir-9898, hsa-mir-9902-1, hsa-mir-9902-2, hsa-mir-99a

Level 2: binding at a promoter supported by high-throughput data (111):
hsa-mir-148a, hsa-mir-3620, hsa-mir-200c, hsa-mir-4690, hsa-mir-3912, hsa-mir-491, hsa-mir-553, hsa-mir-933, hsa-mir-6508, hsa-mir-4485, hsa-mir-5089, hsa-mir-4444-1, hsa-mir-4749, hsa-mir-647, hsa-mir-6769a, hsa-mir-6741, hsa-mir-6859-3, hsa-mir-3179-4, hsa-mir-6844, hsa-mir-21, hsa-mir-593, hsa-mir-548aw, hsa-mir-761, hsa-mir-6735, hsa-mir-3656,
hsa-mir-4498, hsa-mir-4458, hsa-mir-98, hsa-mir-6747, hsa-mir-141, hsa-mir-6853, hsa-mir-616, hsa-mir-574, hsa-mir-3153, hsa-mir-7110, hsa-mir-922, hsa-mir-1180, hsa-mir-6793, hsa-mir-6515, hsa-mir-4727, hsa-mir-148b, hsa-mir-3162, hsa-mir-635, hsa-mir-4655, hsa-mir-6831, hsa-mir-4744, hsa-mir-3179-1, hsa-mir-3944, hsa-mir-1307, hsa-mir-6075,
hsa-mir-3163, hsa-let-7i, hsa-let-7f-2, hsa-mir-4470, hsa-mir-6133, hsa-mir-611, hsa-mir-3662, hsa-mir-7111, hsa-mir-6885, hsa-mir-6852, hsa-mir-6751, hsa-mir-1914, hsa-mir-3136, hsa-mir-186, hsa-mir-375, hsa-mir-4748, hsa-mir-16-2, hsa-mir-937, hsa-mir-3941, hsa-mir-203a, hsa-mir-4738, hsa-mir-4750, hsa-mir-3198-2, hsa-mir-664a, hsa-mir-6759,
hsa-mir-3619, hsa-mir-4523, hsa-mir-4427, hsa-mir-6826, hsa-mir-4448, hsa-mir-4723, hsa-mir-7-1, hsa-mir-6743, hsa-mir-6790, hsa-mir-6816, hsa-mir-6850, hsa-mir-423, hsa-mir-4296, hsa-mir-33a, hsa-mir-4743, hsa-mir-6856, hsa-mir-4258, hsa-mir-6797, hsa-mir-4326, hsa-mir-4663, hsa-mir-3652, hsa-mir-15b, hsa-mir-571, hsa-mir-638, hsa-mir-4745,
hsa-mir-5706, hsa-mir-6501, hsa-mir-320a, hsa-mir-1266, hsa-mir-1539, hsa-mir-590, hsa-mir-3651, hsa-mir-4657, hsa-mir-6878, hsa-mir-6742, hsa-mir-324
